# Human papillomavirus 19 early protein (gene: E1)

Organism: Homo sapiens
Source: Enrichr library Virus-Host PPI P-HIPSTer 2020
Set type: human proteins that interact, or are predicted to interact, with a virus or viral protein
Resource: http://phipster.org/

Genes (29):
- STAT1 (signal transducer and activator of transcription 1)
- YWHAQ (tyrosine 3-monooxygenase/tryptophan 5-monooxygenase activation protein theta)
- YWHAH (tyrosine 3-monooxygenase/tryptophan 5-monooxygenase activation protein eta)
- RBL2 (RB transcriptional corepressor like 2)
- SIRT1 (sirtuin 1)
- VCP (valosin containing protein)
- TARS1 (threonyl-tRNA synthetase 1)
- ESR1 (estrogen receptor 1)
- BRCA1 (BRCA1 DNA repair associated)
- TAP2 (transporter 2, ATP binding cassette subfamily B member)
- TERF1 (telomeric repeat binding factor 1)
- TK1 (thymidine kinase 1)
- YWHAE (tyrosine 3-monooxygenase/tryptophan 5-monooxygenase activation protein epsilon)
- SFN (stratifin)
- TERF2 (telomeric repeat binding factor 2)
- ATM (ATM serine/threonine kinase)
- APP (amyloid beta precursor protein)
- STAT3 (signal transducer and activator of transcription 3)
- MDM2 (MDM2 proto-oncogene)
- SRC (SRC proto-oncogene, non-receptor tyrosine kinase)
- ELAVL1 (ELAV like RNA binding protein 1)
- YWHAG (tyrosine 3-monooxygenase/tryptophan 5-monooxygenase activation protein gamma)
- YWHAZ (tyrosine 3-monooxygenase/tryptophan 5-monooxygenase activation protein zeta)
- YWHAB (tyrosine 3-monooxygenase/tryptophan 5-monooxygenase activation protein beta)
- RBL1 (RB transcriptional corepressor like 1)
- RB1 (RB transcriptional corepressor 1)
- NPM1 (nucleophosmin 1)
- GRB2 (growth factor receptor bound protein 2)
- VCAM1 (vascular cell adhesion molecule 1)
